Organism: Caenorhabditis elegans
Source: WormCat

Genes (127):
gly-16, glct-1, algn-5, gly-10, glct-6, ostb-1, bgnt-1.8, T07D3.4, T09E11.10, C07E3.8, ostf-4, Y22D7AL.11, gly-14, Y38C1AB.1, F31F4.17, C17A2.4, ngat-1, ogt-1, fut-1, F54C1.1, F43H9.4, T09E11.9, fut-5, bgnt-1.6, C38H2.2,
H41C03.3, svh-11, C06E1.7, fut-6, F35H8.2, gly-21, ZC250.2, gly-15, C47F8.5, F14B6.4, famp-1, fut-2, algn-12, C16D9.6, gly-20, E03H4.11, gly-6, algn-8, B0024.3, uggt-1, T27F6.1, glct-3, T09E11.6, bgnt-1.2, bgnt-1.1,
F11A5.5, C54C8.3, B0205.4, pfut-1, T28F2.1, Y71H2AM.14, glct-5, bgnt-1.3, F48F7.3, bus-4, C47F8.3, gly-3, bgnt-1.4, glct-4, bgnt-1.7, gly-4, F17B5.6, gly-12, galt-1, F53A2.11, T09E11.12, gly-11, bus-22, ZK1225.2, F26D2.3,
gly-1, gly-13, gly-18, glct-2, gly-7, EGAP9.3, bgnt-1.5, Y38C1AB.5, C18G1.8, gly-2, C47F8.6, F08A8.5, algn-6, C14C6.3, E03H4.3, W07G4.2, dpy-19, F53C3.11, R07C3.3, algn-3, W02B3.4, F13G3.6, F14B6.6, oga-1, C02H6.1,
dpm-3, B0024.15, algn-9, T09F5.1, T15D6.5, F41D3.6, gly-9, T28A8.2, F56H6.1, C17A2.3, T26E4.4, gly-17, fut-8, T26E4.3, gly-19, fut-3, gly-5, F31F4.11, T28F3.9, T26H5.8, uggt-2, bre-3, W09D10.5, R07B7.6, pad-2,
fut-4, bre-4

Category: Protein modification: carbohydrate
